Organism: Rattus norvegicus
Source: Gene Ontology annotations
Aspect: molecular function
Evidence codes: ISO sequence orthology

Genes annotated directly (1):
- Slc16a1 (solute carrier family 16 member 1): enables, ISO

GO term: succinate:proton symporter activity
Enables the transfer of a solute or solutes from one side of a membrane to the other according to the reaction: succinate(out) + H+(out) = succinate(in) + H+(in).
Identifier: GO:0097434
Synonyms: succinate:hydrogen symporter activity
Parent terms: is a succinate transmembrane transporter activity; is a solute:proton symporter activity
